Organism: Gallus gallus
Source: Gene Ontology annotations
Aspect: biological process
Evidence codes: IBA biological aspect of ancestor; IEA electronic annotation

Genes annotated directly (1):
- MCEE (methylmalonyl-CoA epimerase): involved in, IBA; IEA

GO term: L-methylmalonyl-CoA metabolic process
The chemical reactions and pathways involving L-methylmalonyl-CoA, the L-enantiomer of 2-carboxypropanoyl-CoA. S-methylmalonyl-CoA is an intermediate in the beta oxidation of odd-numbered fatty acids in animals.
Identifier: GO:0046491
Synonyms: L-methylmalonyl-CoA metabolism
Parent terms: is a acyl-CoA metabolic process
